microRNA set: protein K33-linked deubiquitination
Species: Homo sapiens
Database: miEAA, miRPathDB GO Biological process mature

microRNAs (1):
hsa-miR-21-5p
